# Kinome_2693

Organism: Homo sapiens
Source: DSigDB
Evidence: kinase inhibitor profiling, Roche panel

Targets (1):
- GSK3B (glycogen synthase kinase 3 beta): Ki 6.30957 nM
